Organism: Caenorhabditis elegans
Source: WormBase development annotations

Genes expressed at this stage: WBPaper00040986 (56):
alr-1, ama-1, attf-4, C25D7.10, C50F7.5, cdc-5L, ceh-16, ceh-21, ceh-41, ceh-43, ceh-6, cep-1, cnd-1, dhhc-10, die-1, dsl-1, egl-27, egl-5, elt-1, elt-6, eor-1, F21D5.9, fkh-4, gadr-1, ges-1,
glp-1, lin-26, lin-39, lsy-27, mab-5, madf-10, mnm-2, moe-3, myrf-2, nfyb-1, nhr-171, nhr-23, nhr-25, nhr-49, nhr-68, nhr-69, pal-1, pgp-3, pha-4, R144.3, rad-54.L2, rbm-26, saeg-2, sdz-28, sup-37,
swsn-7, tbx-8, tps-2, ttx-3, unc-130, zip-8

Life stage: 503 min post first-cleavage Ce
The time period encompassing the 503rd minute post first cleavage at 20 Centigrade with respect to Sulston's lineage tree.
Identifier: WBls:0000614
Parent terms: is a occurrent; is a C. elegans life stage occurring during 2-fold embryo; part of 2-fold embryo Ce
